# adrenal gland (part 1 of 2)

Organism: Homo sapiens
Source: Harmonizome dataset GTEx Tissue Gene Expression Profiles
Set type: tissue
Association: gene-tissue associations by differential expression of gene across tissues
Measurement: gene expression by RNA-seq

Either of a pair of complex endocrine organs near the anterior medial border of the kidney consisting of a mesodermal cortex that produces glucocorticoid, mineralocorticoid, and androgenic hormones and an ectodermal medulla that produces epinephrine and norepinephrine. (BRENDA Tissue and Enzyme Source Ontology, BTO_0000047)

High expression (2526):
NPC1 PSMB7 KCTD21-AS1 PDSS2 SLC35F5 LINC00400 ALDH3A2 MOB4 STIP1 HSPD1 CTSA GNS CHCHD2 NUDC GSTA4 TXN2 LLPH ZNF275 DDRGK1 CIMIP2B MRPL19 AKR1B1 NIT1 SYAP1 CYP17A1-AS1
KCTD21 PEBP1 TMEM209 GML MRPS18C CLRN1 KLHL4 TNXA WHR1 PLBD2 TOMM40 ALAS1 MRPL49 AS3MT MRPS28 MRPS22 NFS1 IREB2 ALAD VAPA TRIM24 CYP21A1P LDAH TRAPPC2L CIAO1
PORCN LONP1 NDUFAF1 CHCHD2P9 CHCHD2P6 ALG14 UCHL3 RUSC1-AS1 UROD PRDX3 GALM HSPE1 CYP17A1 NTMT1 HSD3BP1 HSD3BP2 CILK1 WHR1B MC2R IBTK GSTT2 SCAP GMPR2 MRPL24 MRPL22
GRPEL1 TSFM TRUB1 COQ6 GNPTG SLC9A3P3 MINPP1 ETFBKMT CHCHD2P2 COX18 COX15 MTRES1 UBE2H COA4 ZBED10P HSPD1P1 FBXO9 CCT8 CCT3 TFB1M FDPS CCZ1B CLPTM1 HSD3B2 ABCF3
PEX10 FDXR FDX1 SCARB1 OSBP RWDD4P1 RWDD4P2 DDB1 BABAM2 COQ10B NIPSNAP3A CYP11B2 CYP11B1 TMEM147 INTS13 SRP9P1 PEX3 ZNF280A STAR UNG RDX JAGN1 CYB561A3 LINC00654 ACP1
MTMR6 CCZ1 CYP11A1 PDE12 EARS2 RARS2 CYB5B MRPL33 MINAR1 SOAT1 HS2ST1 HSPA9 CCDC134 CYP21A2 MCFD2 RMDN2 SREBF1 CREBL2 TAX1BP1 ANO8 PYY2 MRPL39 ACOT8 LRRC61 PPIF
MTFR1L AP3M1 LRMDA PSMB4 RABL3 RAD21-AS1 GFM2 BBLN C8orf33 GTF2E1 MPV17 MIR4263 RBBP7 KRT8P42 CLPP KCNK3 DCAF10 TIMM13 MPI RPS27P16 TM7SF2 STOML2 AGRP RNLS PTRHD1
TBCA RAB9A PMPCB MGARP MAP3K15 C2CD2 AP2M1 LEPROTL1 CDC40 KCTD3 INAFM1 CIB4 CTNNAL1 USP48 CCDC90B SNAPIN MPV17L2 RITA1 SLC46A1 PCCB TMEM138 CALR4P MRPL44 MVD C1QBP
RXFP3 LINC00502 AMBRA1 ALDH9A1 GSTA3 UBQLN4P2 MIR33B ABCB1 MICU1 AP2A1 POP5 MORC4 ASB4 SERPINA5 IDH1-AS1 APTX MRPS16 RWDD4 COMMD4 NEIL2 JADE3 AKAP7 NANP GALK2 TCAF1P1
LMBR1 DARS2 INTS9 EMC7 CKAP5 NUBP1 CCT7 AAMDC SRXN1 RNF14 IAH1 OSGEPL1 DNAJA3 COG2 CLPB BCKDK HSPA4 HMGB3P31 TSACC SIL1 SCAMP3 NBPF1 AKT1S1 AHSA1 PRDX2
PHF23 ME1 ANKRD52 PTS MRPL37 AQP11 TMCO1 TRMT61B PXMP4 CELA1 RHOT1 GSTT2B MRPL42 TARS2 FDPSP1 PIGH TKFC DUSP16 COX19 FOXN3-AS1 FAM43B ERAL1 KDM4A SIRT4 MED20
IFI27L1 PIGF PTPMT1 TSPAN17 TBK1 TFB2M TINF2 TMEM223 NEU1 PSMA5 SDF2 NABP2 TSG101 ADPRS MRPL46 MRPL16 BTF3L4P2 FADS2 ERCC4 DEXI ST8SIA5 YIPF3 RAB18 COX7A2L FUCA2
KCNJ5 TBC1D8B SGSH SMARCA5 FASTKD3 FBXL20 NDUFS8 KIF16B TBC1D4 NCBP2L GLMP PIGV STUB1 SEMA6A ABCA1 NARS2 TMEM14DP EPHX1 AKIP1 PDP1 ARFGAP3 ELP6 NXPH1 SUGCT MRPS27
COQ2 DHCR24 METTL15 TMEM14C ADGRV1 COMT SLC35E3 GOLGA6L2 EXOSC7 SMS ELP1 MFAP1 HNRNPA1P9 CNNM2 OXR1 GLRX3 ISCU MRPL13 MCF2 SELENOH APIP MRPL18 NR0B1 CLEC4GP1 UBAP2
TH CSKMT ADAM21 NDUFAF7 NSFL1C TPD52L1 WDR20 PI4K2A SLC40A1 TPI1P2 TMEM106B SRP9 MIR378D2 GPAT4 DNAJC19 FAM117B COG8 RER1 MIR202 CAMK1 LINC00887 ISCA2 MOSPD3 GSTT1 HDHD5
ATG5 CRADD RPP40 FAHD1 HIBADH DAGLB PSMA3 DPY30 CYP51A1P2 SMIM10L2A HDAC8 IARS2 HS6ST1 PPP2R1A C16orf95 NMT1 MAPKAP1 MYO7A CYSLTR2 LARS2 GASK1B PEX7 ETAA1 SLC16A2 MMAB
SNTB1 SERF2 MAP3K5 PARP3 TMEM187 SMIM14 CIAPIN1 SPTSSA RPSAP56 C1QTNF1-AS1 PABPN1L ATR POLR3B GLRX5 TMEM150C MLEC DCTD HDHD3 PHACTR2 IDI1 ARF4 MRPL50 GPI RNF7 GCLM
MRPS11 FNDC10 TEX264 MIR1282 NT5DC1 TMEM120A MED25 NSUN4 STARP1 RBKS PRKAG1 DPM1 ELAC2 MERTK POLE4 RPS27L ALG8 NCLN NTPCR MRPS2 USP5 RFC3 IDH1 PNMT PELO
RAB31 SLC14A2 ZSWIM5 SUMO1 LYPLAL1 TAS2R10 TMEM41A LINC00398 RARRES2 HMBOX1 SREBF2 ZMAT5 NSMCE1 PARK7 HDDC3 NUDT6 LINC00174 BOLA1 DNAI3 NAPA CLNS1A GRAMD1B SNX3 EDA CCDC25
TMEM217 TMEM14B LINC00359 C4BPAP2 DAP3 ATPAF2 AUH FADS1 RPL26L1 RAB1A TOMM34 MRPS35 SLC1A4 MRPL58 GADD45GIP1 DOLK AFG1L SNF8 CYP51A1 ACSF3 LSM4 SLC18A1 MALSU1 DNAJC19P9 KCNN2
UBE2L3 EEF1GP1 HIBCH MRAP CCDC47 INTS6L-AS1 SSBP1 CCND2 RABGGTB LACTB2 PDCD6 ACVR2B PRKD3 LRRC59 PITRM1 ZNF836 CST2 TCAF1 CPEB4 SPATA12 NUDT12 KLHDC8B ASCC1 MISO1 DDX39BP2
PAPSS2 NIF3L1 ZNRF3-AS1 RNA5SP219 RGN HFE TRIQK ATRN MCCC2 GTF2H5 FTCDNL1 QPCT VPS26C LINC00940 FNDC4 KDM4A-AS1 MTA3 IFITM10 TIMM17A DTD2 GINS3 HS6ST1P1 DNAJA1P3 PEX39 SRR
PPM1E PLEKHA5 RPUSD3 ZNF449 ALG1 EXOSC6 AP5S1 LINC00485 MRPL27 ZNF616 CLTC ZNF75D HSD17B12 SMIM12 RANBP10 KIAA1958 RXYLT1 ABCD1 CCN3 HLTF-AS1 MRPS34 XRCC6 UPRT DDX10P2 KICS2
MRPL1 COQ5 WHRN ERI2 IFIT1 RHBDD3 ZNHIT2 OMA1 HSPA9P1 DNAJA2 MPLKIP ZMIZ1-AS1 COBLL1 VPS33A ZFYVE1 MRPL43 MTX2 NDUFB4 EXTL2 DNAJB4 AMHR2 SQSTM1 NSDHL SCPEP1 ZNF415
ARHGEF40 ITPR2 SEM1 HEBP1 PTCD2 RAET1G SFXN4 GOLM1 LINC01588 NUDT19 ATP6V1D DNAJA1 GET3 CCDC28A HSCB LRRN3 ZNF219 DBH PTX4 PGRMC1 SIAH2-AS1 CMAS ERGIC1 AADAC FAM222A-AS1
SLC16A9 MAMSTR MRPL47 HDAC3 MIR4691 UTS2 LINC02691 SCYL1 ARHGAP18 SERAC1 PSMA6P2 VWA5B2 RCCD1 GRTP1-AS1 EIF2AK1 SAT2 ZNF541 SEMA6A-AS1 DDX18P6 COX16 AP1G1 EBP FIBCD1 TRAPPC3 LINC00652
SNRPG GLRX2 RPS2P32 C1orf53 SUMF2 PSMB2 TRUB2 CHCHD1 TTC7A HELQ SPMIP4 PPCS ADAM21P1 DPAGT1 HHAT MIMS2 TMEM208 POLDIP2 DLGAP1-AS1 SLC23A2 DLST B4GALT5 EEF2KMT STMP1 TUFM
GPAA1 TXNRD2 RSAD1 EXOSC3 SDHAF3 SERINC5 MED11 TSPAN12 AKT1 SPR SLC8B1 NEU3 PEG10 SIAH2 PRDX5 FXN DBT VTI1BP2 COASY SCFD2 NUDT9 CCT2 TRIM61 NCKAP5L SLC47A1
PSMC4 PDGFD MRPL54 PNPLA8 SDHC NLK TRMT112 EML2 ANKRD13C-DT MOSPD1 ALDOAP1 ERG28 HSP90B3P WBP2 EID2 AKR7A2 MICU2 RPE PLD1 MIR1224 BSDC1 CREM SELENOT ERN1 ACSL4
PRMT6 LINC00467 GHITM EXTL3 GLB1 KCNQ1 KCTD14 VCP SLC26A1 MRPL23 MCOLN3 MTRNR2L5 TXNRD1 HLTF RUNDC3B YME1L1 TRAPPC11 PPIL1 SMARCA5-AS1 STAMBPL1 VPS45 BBX LDLR RWDD2B CERS2
USP35 CPSF2 MRPL4 B4GALT6 UNC119B MOCS2 PEX12 BCAT2 MIR4721 TMEM50A PMPCA NDUFAF3 ARHGEF3 DDR2 KBTBD4 RAB22A NANOGP1 RRM1 SCO1 MRPL32 SARAF ORC3 MAGEB3 MED7 KCNK2
RNF187 UQCC5 ZNF641 AOX2P CYP2W1 PNPLA4 PPA2 LIAS ALG3 HSPD1P5 ING2 SLC25A19 DDB2 HMGCR OST4 GPN2 LYRM2 RPS26 CYP51A1P1 GDI2P2 SNORA59B MIA2 ECI2 SLITRK4 ELP5
SDC3 SEC23B RBBP9 RAB30 IBA57 ACADVL PIGP TAFA3 C1RL TMBIM4 SLC37A2 PEX11G LSM1 MAN2A1 SHISA8 FAAHP1 WDR31 SOD1 FOXO4 UBB UBE2D3 FGF11 ZSWIM1 CTSD C1orf56
RAB11A C1DP1 METTL15P1 SRSF9 TMEM230 KLHL15 EIF3I DRGX FDFT1 DLK1 MCAT LINC00523 XPNPEP3 ORAI3 B4GALT7 GEMIN6 PPY2P CD46 C17orf75 MGST1 ZNF117 TTC39DP DHCR7 CCNE1 PBDC1
HARBI1 XRCC6P2 BIN3 ST3GAL5 GLS SLC2A14 LACTB ECE1 NR5A1 BBS2 LMBRD1 TMEM9B-AS1 C4B BRPF3 AOX1 GOLM2 NAPA-AS1 CARHSP1 TMEM68 PARP11 CPSF3 SEPTIN6 PDE6D RCC1L RBBP5
HIF1A CCDC51 MVP FAM174C RNY1P6 SRA1 GIPC2 G6PC3 POR C5orf15 CHAC2 PSAP METAP2 NUDT7 DDX24 ESR2 LUZP2 CAAP1 IFI27L2 LRRC38 ZSWIM5P3 EBPL MOCOS FAM114A1 SHC3
URGCP PANK3 PFDN6 ARMCX3 TMX2 GDI2 MRPL34 WARS2 ATPSCKMT LRRC42 GET4 POP4 C9orf43 PITRM1-AS1 RANBP6 APOE DNER SMARCA1 DNAH11 LINC00941 TM2D2 NOX3 SPCS2P4 DBP ADIPOR2
TMEM167B DDO ABCG1 TPP1 VAT1 BSCL2 AVPR1A RIMS2 LEF1 GNPDA1 LEF1-AS1 TBC1D23 VPS35L GJA1 SLC35B2 ARFGEF2 FHIT MRPS14 PSPH CBLN4 KRT8P47 CYB5R5 SKP1P1 HEATR5A HACD3
LARP4 SLC66A1 TENT5D YARS1 RPN2 RMI1 BRINP2 WASHC5 MACO1 RPL7AP26 DDA1 CHM TMEM205 GTF2I KCNA4 APRT QNG1 KLHDC10 DCTN4 LINC00614 TBC1D19 PRCP ABCC3 LGALS3BP BRMS1L
ALG2 ATF7IP2 ZDHHC24 NKAIN1 ITFG1 HMGN3 EIPR1-IT1 TRMT10C CABP7 SNRPFP1 RTCA TMEM94 CCDC77 CDH2 MRS2 MCCC1 TAPT1 SPATA31H1 JAZF1 DPP10 BTD ASPH PTPN20 OXA1L SPCS1
PWWP2B MCEE GATD1 STRADB MRPS33 SPATA31A1 KCNJ5-AS1 EPB41L1 SULT2A1 POLR2J FGF12 RPL26P30 IDI2-AS1 ERCC2 ANKRD42 FAM87B COMMD10 RPL37P23 CRLS1 JMJD4 LINC00682 ZFAND6 PBX3 ZNF711 HAGH
FARS2 TSPYL1 HDDC2 PENK REXO1 MRPL45 RN7SL3 PHLPP1 LRRC37A5P TBX3 MBOAT7 TMEM179B MIR1909 NUBPL TMEM9 SHOC1 SLC38A6 RTRAF CTR9 ERV3-1 CATSPERT NUP37 ZMYND8 TBC1D22B ATP2B3
SLC50A1 STK32A SPATA20 PCNX1 SS18 DPH5 ZNF429 RHOT1P3 LRRC58 TRIM16 GDPD4 ALKAL2 ACSF2 TRAPPC4 ELMOD2 PABPC5 C2orf69 INHA MRPL36 BCDIN3D RN7SKP5 ABHD4 LRRC73 TMEM245 IDH3G
PSPHP1 UQCC4 TMEM229B MTFR1 VSTM4 STAM PPA1 COPG2 IL23R SLC38A7 AGGF1 SCD5 FCN2 LNX1-AS2 ZMYM3 UBL4A RBFA PCCA NKAIN3 EIF4EBP3 HSP90AA1 GTPBP3 PSMD5 TMEM200C TLCD2
LEMD1-AS1 SARM1 PPP1R14BP2 NRK SNHG33 NSMCE2 BST2 PON2 HS1BP3 CINP TMEM167A GTPBP4 PCED1B DNAJC15 LAMTOR2 TM7SF3 ZSWIM3 COMMD9 TAFA4 KIF17 EXOSC5 SEMA3B ZNF503-AS2 C2orf76 KDM4D
DCAF11 SHLD1 DAD1 C11orf65 TYW5 PSMB11 SYTL5 SUOX MARS2 L3MBTL3 ACBD5 PGLS ACTBP7 DNAJC12 QPRT NAT9 CCT5 NECAB3 TMLHE TADA3 H2AC25 MRPL17 HSD17B7 TCEAL9 EVI5
THNSL1 SUGT1 ALDH7A1P1 CNPPD1 CEP104 UBE4B PRAME SMIM20 TUBB4A SLC35F6 TMEM14A FASTKD5 GZF1 USP30 CHST6 ISCA1P4 TUSC3 C1orf94 METTL1 ACTR1B ACTR10 PLEK2 EIF2B2 DYNLT3 AKR1B1P2
CNTN6 TRMT1L UBXN6 MED31 RFX7 TTI2 SKP1 PAIP2 OXSM LSM5 SAMM50 FLOT1 PSMB5 NQO2 ATP5F1C MAP2K5 TSEN34 NUDT16L1 PINK1 TOB2P1 DCAF12 SLC2A8 GSTA1 FAS TMEM221
FECH SCML2 ANKRD46 NCBP2-AS1 RNF181 MVB12A DPM3 ZNF189 AMIGO1 CDKL4 MRPL57 FANCL FNTB EMC9 SAXO5 WDR12 DNAJC25 H2AC3P YTHDF3-DT MLF2 MSI2 ATIC PSMD14 CHMP2A RAPGEF4
THEM4 MAGED1 ALG1L15P PSMC2 APOC1 PHF6 ATP8B3 C1GALT1C1 GRSF1 PLAA AMDHD1 CHRNB1 PON1 GBP7 CELA2B PSMD12 TRIML2 NDUFA2 FRMD5 CPB1 NEUROD4 PPID PHKB PSMD2 NAIF1
MTND1P14 EXOC3-AS1 SPRYD4 GRM3 POLR2K CACNG3 APOC1P1 PSMA6P1 AAAS BET1 GSS RPL7L1 TMEM219 LINC01446 PTOV1-AS1 VWA8 PLA2G12AP1 SMG8 RCBTB1 PHKA1P1 RFC1 VTN HSP90AB1 JKAMP SF3B5
MIX23 HSD17B10 PCGF5 RNF5 BDH2P1 APOBEC3C ST3GAL4 NOL10 FBXO22 SNAI3-AS1 ARL6IP1 CUTA PHOX2B MMUT CPT2 GSTZ1 C4A PFN1P11 HEXIM1 FAM114A2 MBTPS2 LINC01545 PNKP DLD TMEM70
METTL2A RDH11 GATB MED12 HGH1 ZNF557 TMEM135 TADA2B BCAP31 CYP4V2 ZNF451 URB1-DT FITM2 CEACAM16 CLCN7 MRPS26 MIR4647 SERPINA13P AP3S2 PHOX2A METTL9 FBXO21 KTI12 ZNF680 AMFR
TMEM108 TMEM144 PDZD11 ASTN1 WDR45 PGGT1BP1 TIMM8B LIG4 RUFY1 CNST AUNIP BDH2 YAP1P1 CDKN1C CEACAM22P SNRPGP10 SNCG ACAD9 ABHD14B ZNF410 ATPAF1 RNA5SP515 NRIP3 DIABLO PLA2G4C
CHRNA3 BAHD1 PGAM1 DNPH1 GPRC6A TGM4 MCTS1 PRKAR2A-AS1 IFI35 PHKA1 PAQR5 SRRM2-AS1 KLHL7 PTPA OAT GLA PLAGL1 MTX1LP TMEM242 POLR2G GAPDHP16 BCL2L13 SCRN3 GRHPR SUPT4H1
CSTF2T EXTL3-AS1 FN3K TMEM161A SEPTIN4 RHBDD2 REEP6 GPATCH3 NDRG3 UBL5 PHF10 MTND2P12 AIFM1 NR2E1 UBA5 PYCR2 DRG1 MTM1 NONO BCO2 PDHB SIMC1 SSR2 LINC01556 MCOLN1
CKS2 BPNT1 ACSS3 KRT18P59 DCTN2 SDHAF4 DCLRE1A NOB1 COX17P1 CACYBPP2 COX17 FBN2 FOSL2 FLYWCH2 CDH12 BBIP1 COQ8A METTL13 PRKCA CALN1 REG3G ABCB4 CUEDC2 RBM43 TBC1D9B
GRID2 ATP6V1G1 SHLD2 SLC25A38P1 SLC26A11 RTP2 YEATS4 TMCO6 DLG5 COMMD6 METTL17 SNAP47 LRRC37A17P SLC39A3 DNM3-IT1 SCARNA18 STYXL1 HSDL2-AS1 DECR1 CNN3 CREG1 GSPT1 VAT1L CHKB-DT SCAI
SMIM26 KIFBP MSMO1 MPG TIMM23B TSPAN31 STRADBP1 GAS2L1 RWDD2A DGAT1 GRIK1 FGGY DNAJC11 LRRIQ3 HDHD2 SHARPIN NCEH1 EIF2B3 PKM SLC25A3 USE1 NME3 PSMB3 MID1IP1-AS1 CYYR1
RORA TRIAP1 VN1R82P VEPH1 ZC3H15 UBQLN1 ARL14EP SKIC8 PDE8A SPATC1L CCT6A GRIA3 LY6S-AS1 MPDU1 H2BP2 SSTR5-AS1 RAN MIR1908 MRM3 UMPS BTF3L4 STK16 MYL12B PRKAR2A TOR1A
CCDC74A CTNS TFAM LAMTOR1 GNPAT DMAP1 RPS12P21 RNFT1P2 ARF3 WSB2 RET PDK2 PEG3 POLRMTP1 RNF5P1 APEH GFM1 SATL1 MRPS9 HAO2-IT1 GHDC NLGN3 ANKLE2 TSPAN10 ZDHHC4
TMEM165 EXOC6 NUP62CL MRPL40 DENND4A MIR639 FGFRL1 HCG20 ADRM1 ZNF287 LINC00305 KCNG3 TAF10 TMEM200A ZBTB20-AS4 TIMMDC1 CHGB SF3A3P2 DEPTOR TK2 ARL1 FAM13B TPRG1-AS1 CBX3P9 MBNL3
SPATA21 PGAM4 MXRA5 ATP4A USP27X-DT SEPHS1P6 RGP1 SLC6A9 ZC3HC1 HTR2B RPS19BP1 MXRA5Y DHRS4L1 MTG1 WNK3 ATP5MG H19 NDUFA10 DERL1 FAM120A NREP PSMD1 CST5 MLST8 SNX17
ACACA SDSL CDK5 OTOF DAB2 OSGIN1 ASB8 ATP6V1E1 FAM151B ANP32D CALR3 SUPV3L1 NDUFB11 ECH1 CACYBP LINC00299 NINJ1 WDCP MRPL3 PSMA6 FERMT1 LRRC8B TCTA EXOSC4 SLC35G6
GGACT ACTL7B PARS2 MTSS1 HPS3 EFCAB11 TLR3 PAK5 AMDHD2 SPINK13 NRCAM LUZP4 ETFA RALYL MRPS23 COA6 ANKRD26P1 FBXW11P1 VASH1 IMMT ACTMAP GPN1 DAND5 APOOL NMNAT1
DLG5-AS1 MEG8 RMND1 ERMAP FOCAD ZNF280B UBA1 IKZF4 LSS SNX12 NKAP LGALSL DHX58 GALNT2 PSMA2P2 TBC1D14 PLIN3 NPTX2 EMID1 ZNF765 TIMM8BP2 ROMO1 CFAP68 ARL6IP5 COPB2
POLR2A SGCE FPGS MRPS7 FGG ABHD10 ACKR5 MRPS5 ANKDD1A RAB38 ZRANB3 GRB14 MED19 MIR656 SAC3D1 PHYHIPL ATP6V1A OGFOD1 PCDH15 APH1B IMPACT GCKR SCCPDH NLGN4Y-AS1 ELOVL5
AGA GPX1P1 PRAMEF19 TIMM23 TUBG1 CBX3 C1ORF134 LXN CISD2 TMBIM6 TXLNG LRRC75A CBLN3 MEMO1 MICD STOML1 SNAP47-AS1 IVD EEF1E1 RNASE11 TBL2 MAPK4 C7 PLCD3 LAGE3
PRKACA PAQR7 P3H2 PSMA7 DSN1 CDIPT ABCB7 FICD DNAJC28 MRPL28 ARMC10P1 CREB3 PIERCE1 HUS1 MIP TTC39C TTC1 KIAA1210 KIAA0930 AP2S1 KLF14 PSMD6 ABHD14A CIAO2A ATXN10
CELA2A TOR1AIP2 FBXL4 RFX5 TMED5 ZNF295-AS1 PSMG1 DLG2 CXorf58 PMM1 GSTA7P VCAM1 COPS7A ELOC EIF2S2 ZNHIT3 UBE2Z REPS2 AQP2 PAICS EMC6 EIF3M GTF2E2 PSME2P2 POMC
SLC25A51P1 UGCG C18orf32 UFSP1 MVK TMED1 RTN4IP1 CPLANE2 PRTFDC1 NPLOC4 CUL2 PCDHGA12 MCRIP2 EFL1 RPS4XP4 SWSAP1 SULT1A1 SUPT3H ACVR2B-AS1 SLC30A1 TOLLIP-DT FAF2 LTAP1 SLC38A12 UBXN8
ZNG1A SRP19 DECR2 ETV5 HSPA4L ITPA MMAA POC1A LDHAL6DP TIMM10 MMACHC C1orf122 HSPA8 MANBA NEK7 GBP2 CFAP263 ACO1 CCT4 MAPRE2 ATRNL1 SPNS3 NAA35 AGO1 MAIP1
PSD3 NIPSNAP1 UHMK1 RNF6 RRM2B TLX2 GSTM1 PSMB6 TATDN3 CSMD2 NMRAL1 RPL7P22 S100G UFL1 CDK4 ATP6V1H PDRG1 HSPA8P1 CEBPZ GPX1 SRP54 GON7 FATE1 MIR5093 AMPD3
OSBP2 ELSPBP1 CHRNB4 ZDHHC19 NUDT2 DHRS7B SMIM19 FIBP CARTPT PEX2 EPB41L3 NUPR1 HSD17B4 RPL5P28 LRPPRC GPR108 TEKT4P2 STRAP NGEF RFPL1S PTCD2P2 ZNF2 SLX9P3 HBCBP ELP4
YARS2 SLC61A1 TPTE2P6 DRC9 WDFY2 UBFD1 BRAT1 SCAND1 MARCHF5 EDEM2 TIMM22 PIR FAH GSPT2 CACNA1D PTOV1 ARMCX3-AS1 MIR4737 PSME2 TST GORASP2 PSMC1P3 DANCR FADD TTC8
PKD2L2 SH3BP5 PLEKHB2 ZNF268 ETFB MRPL3P1 ETFDH ABHD8 MIR377 SHQ1 UQCRFS1P1 GSTA5 SGPP1 DNAAF2 MRM2 NHSL3 C12orf60 TRAF6P1 FBXO8 VAMP7 VTRNA2-1 STARD4-AS1 HTATIP2 VAV2 JMJD8
HMGN5 POLE3 TMEM59 PRR19 RTF1 LSP1 DUX4L9 ROPN1L-AS1 RAD51C EPS15 TMEM258 POLR3K PRR33 BNIP1 TPI1 NTSR2 G6PD MCF2L2 HMGCL PTRH2 CNIH1 TBCK ADORA3 ENPP3 CENPO
